von Willebrand factor, type D domain
Homo sapiens, Harmonizome dataset InterPro Predicted Protein Domain Annotations

Link: https://www.ebi.ac.uk/interpro/entry/IPR001846
Set type: protein domain
Association: protein-protein domain associations by sequence similarity to domain signatures
Measurement: association by computational motif search

Genes (14):
- BMPER (BMP binding endothelial regulator)
- FCGBP (Fc gamma binding protein)
- KCP (kielin cysteine rich BMP regulator)
- MUC2 (mucin 2, oligomeric mucus/gel-forming)
- MUC4 (mucin 4, cell surface associated)
- MUC5B (mucin 5B, oligomeric mucus/gel-forming)
- MUC6 (mucin 6, oligomeric mucus/gel-forming (gene/pseudogene))
- OTOG (otogelin)
- SSPOP (SCO-spondin, pseudogene)
- SUSD2 (sushi domain containing 2)
- TECTA (tectorin alpha)
- VWDE (von Willebrand factor D and EGF domains)
- VWF (von Willebrand factor)
- ZAN (zonadhesin)
